Organism: Mus musculus (genes given as human orthologs)
Source: Harmonizome dataset MPO Gene-Phenotype Associations
Set type: phenotype
Association: gene-phenotype associations from phenotyping studies of knockout mice
Measurement: association by various assays depending on phenotype

Genes (10):
ACD, BMAL1, IKBKG, INHBA, LIPI, LPIN1, OAT, PKP3, RORA, SOX18

Gene set: retarded hair growth
slow growth of the hair, appears at normal time (Mammalian Phenotype Ontology, MP_0000424)
Link: http://www.informatics.jax.org/searches/Phat.cgi?id=MP:0000424
